Set: Zygote
Species: Homo sapiens
Database: Enrichr library Jensen TISSUES
Set type: genes or proteins expressed in a tissue or cell type
Resource: http://tissues.jensenlab.org/

Genes (18):
- DPPA3 (developmental pluripotency associated 3)
- OOEP (oocyte expressed protein)
- UROD (uroporphyrinogen decarboxylase)
- ZAR1L (zygote arrest 1 like)
- SFTA3 (surfactant associated 3)
- KDM4E (lysine demethylase 4E)
- ZAR1 (zygote arrest 1)
- TET3 (tet methylcytosine dioxygenase 3)
- MT-CYB (mitochondrially encoded cytochrome b)
- PYDC1 (pyrin domain containing 1)
- POU5F1 (POU class 5 homeobox 1)
- NAA80 (N-alpha-acetyltransferase 80, NatH catalytic subunit)
- XIST (X inactive specific transcript)
- TLE6 (TLE family member 6, subcortical maternal complex member)
- NANOG (Nanog homeobox)
- ALB (albumin)
- HSA-MIR-450A-1-3P
- CDX2 (caudal type homeobox 2)
